Set: arhgap26
Organism: Homo sapiens
Source: Harmonizome dataset GeneRIF Biological Term Annotations
Set type: biological term
Association: gene-biological term associations from literature-supported statements describing functions of genes
Measurement: association by literature curation
Rho GTPase activating protein 26. Interaction of a cell with the extracellular matrix triggers integrin cell surface receptors to begin signaling cascades that regulate the organization of the actin-cytoskeleton. One of the proteins involved in these cascades is focal adhesion kinase. The protein encoded by this gene is a GTPase activating protein that binds to focal adhesion kinase and mediates the activity of the GTP binding proteins RhoA and Cdc42. Defects in this gene are a cause of juvenile myelomonocytic leukemia (JMML). Two transcript variants encoding different isoforms have been found for this gene. [provided by RefSeq, Mar 2010] (NCBI Entrez Gene Database, 23092)

Genes (6):
- ADAR (adenosine deaminase RNA specific)
- ARHGAP1 (Rho GTPase activating protein 1)
- ARHGAP26 (Rho GTPase activating protein 26)
- MIR30B (microRNA 30b)
- MIR573 (microRNA 573)
- NR5A1 (nuclear receptor subfamily 5 group A member 1)
